Gene list: GOCC_CYTOPLASMIC_STRESS_GRANULE
Species: Mus musculus
Database: MSigDB 2026.2.Mm, GO cellular component
Description: cytoplasmic stress granule
Exact source: GO:0010494

Members (105):
Ago2, Ang, Ang2, Ang4, Ang5, Ang6, Atxn2, Atxn2l, Bpi, C9orf72, Caprin1, Casc3, Celf1, Cirbp, Csde1, Ctsg, Dazap2, Ddx1, Ddx19a, Ddx25, Ddx3x, Ddx6, Dhx36, Dyrk3, Eif2s1,
Eif3b, Eif4a1, Eif4e, Eif4g1, Elavl1, Endov, Fmr1, Fxr1, Fxr2, G3bp1, G3bp2, Gigyf2, Grb7, Habp4, Heca, Hipk2, Hnrnpk, Igf2bp1, Igf2bp2, Igf2bp3, Khsrp, Kpna2, Kpnb1, Larp1, Larp4,
Larp4b, Lin28a, Lsm14a, Mbnl1, Mcrip1, Mcrip2, Mov10, Nanos3, Nufip2, Nxf1, Nxf2, Nxf3, Ogfod1, Pabpc1, Pabpc1l, Pabpc2, Pabpc4, Pabpc4l, Pabpc6, Parp12, Pkp1, Pqbp1, Prkaa2, Prrc2b, Prrc2c,
Pum1, Pum2, Qki, Rbfox1, Rbm4, Rbpms, Rbpms2, Rc3h1, Rc3h2, Rnf135, Rock1, Rptor, Ssb, Stau1, Stau2, Tardbp, Tia1, Tial1, Trim21, Trim25, Ubap2l, Usp5, Vcp, Ybx1, Ythdf1,
Ythdf2, Ythdf3, Zfand1, Zfp36, Znfx1
